Gene set: EGF like
Species: Homo sapiens
Database: Enrichr library Pfam InterPro Domains
Set type: genes whose proteins contain a domain or belong to a family
Resource: ftp://ftp.ebi.ac.uk/pub/databases/interpro/

Genes (132):
- CRB1 (crumbs cell polarity complex component 1)
- VWA2 (von Willebrand factor A domain containing 2)
- LRP5 (LDL receptor related protein 5)
- CNTNAP3B (contactin associated protein family member 3B)
- GAS6 (growth arrest specific 6)
- DNER (delta/notch like EGF repeat containing)
- TGFA (transforming growth factor alpha)
- PTGS1 (prostaglandin-endoperoxide synthase 1)
- LRP1 (LDL receptor related protein 1)
- MATN3 (matrilin 3)
- IPR006209
- EREG (epiregulin)
- SCUBE3 (signal peptide, CUB domain and EGF like domain containing 3)
- FBN2 (fibrillin 2)
- THBS1 (thrombospondin 1)
- THBS4 (thrombospondin 4)
- FAT3 (FAT atypical cadherin 3)
- MATN4 (matrilin 4)
- MATN1 (matrilin 1)
- SLIT1 (slit guidance ligand 1)
- AGRN (agrin)
- TIE1 (tyrosine kinase with immunoglobulin like and EGF like domains 1)
- ATRNL1 (attractin like 1)
- DLL3 (delta like canonical Notch ligand 3)
- CNTNAP4 (contactin associated protein family member 4)
- VASN (vasorin)
- FAT1 (FAT atypical cadherin 1)
- ZAN (zonadhesin)
- NTNG2 (netrin G2)
- JAG2 (jagged canonical Notch ligand 2)
- BCAN (brevican)
- NRG4 (neuregulin 4)
- PTGS2 (prostaglandin-endoperoxide synthase 2)
- PROZ (protein Z, vitamin K dependent plasma glycoprotein)
- LTBP1 (latent transforming growth factor beta binding protein 1)
- DLL1 (delta like canonical Notch ligand 1)
- CNTNAP3 (contactin associated protein family member 3)
- HABP2 (hyaluronan binding protein 2)
- LRP2 (LDL receptor related protein 2)
- HEG1 (heart development protein with EGF like domains 1)
- ITGB5 (integrin subunit beta 5)
- DLK2 (delta like non-canonical Notch ligand 2)
- LRP1B (LDL receptor related protein 1B)
- LDLR (low density lipoprotein receptor)
- NID1 (nidogen 1)
- PROC (protein C, inactivator of coagulation factors Va and VIIIa)
- NOTCH1 (notch receptor 1)
- HGFAC (HGF activator)
- VCAN (versican)
- TMEFF1 (transmembrane protein with EGF like and two follistatin like domains 1)
- ATRN (attractin)
- AREG (amphiregulin)
- ODZ3
- TLL1 (tolloid like 1)
- SLIT2 (slit guidance ligand 2)
- EDIL3 (EGF like and discoidin domains 3)
- FBN3 (fibrillin 3)
- CELSR2 (cadherin EGF LAG seven-pass G-type receptor 2)
- TLL2 (tolloid like 2)
- NOTCH3 (notch receptor 3)
- STAB2 (stabilin 2)
- THBD (thrombomodulin)
- HBEGF (heparin binding EGF like growth factor)
- THBS2 (thrombospondin 2)
- EGFLAM (EGF like, fibronectin type III and laminin G domains)
- C1S (complement C1s)
- FAT2 (FAT atypical cadherin 2)
- F10 (coagulation factor X)
- SELL (selectin L)
- SCUBE1 (signal peptide, CUB domain and EGF like domain containing 1)
- NOTCH4 (notch receptor 4)
- LTBP2 (latent transforming growth factor beta binding protein 2)
- BTC (betacellulin)
- EYS (EGF-like photoreceptor maintenance factor)
- SNED1 (sushi, nidogen and EGF like domains 1)
- EGFL8 (EGF like domain multiple 8)
- MFGE8 (milk fat globule EGF and factor V/VIII domain containing)
- NOTCH2NLA (notch 2 N-terminal like A)
- CNTNAP5 (contactin associated protein family member 5)
- TNXB (tenascin XB)
- NID2 (nidogen 2)
- VLDLR (very low density lipoprotein receptor)
- LRP8 (LDL receptor related protein 8)
- EGF (epidermal growth factor)
- F7 (coagulation factor VII)
- CUBN (cubilin)
- PLAT (plasminogen activator, tissue type)
- PEAR1 (platelet endothelial aggregation receptor 1)
- HSPG2 (heparan sulfate proteoglycan 2)
- SLIT3 (slit guidance ligand 3)
- PROS1 (protein S)
- MUC4 (mucin 4, cell surface associated)
- BMP1 (bone morphogenetic protein 1)
- CD93 (CD93 molecule)
- CELSR3 (cadherin EGF LAG seven-pass G-type receptor 3)
- SELE (selectin E)
- NRXN2 (neurexin 2)
- MMRN1 (multimerin 1)
- MEP1A (meprin A subunit alpha)
- NRXN1 (neurexin 1)
- STAB1 (stabilin 1)
- NRG2 (neuregulin 2)
- SVEP1 (sushi, von Willebrand factor type A, EGF and pentraxin domain containing 1)
- CNTNAP2 (contactin associated protein 2)
- EPGN (epithelial mitogen)
- F9 (coagulation factor IX)
- OIT3 (oncoprotein induced transcript 3)
- JAG1 (jagged canonical Notch ligand 1)
- PAMR1 (peptidase domain containing associated with muscle regeneration 1)
- TMEFF2 (transmembrane protein with EGF like and two follistatin like domains 2)
- FAT4 (FAT atypical cadherin 4)
- NOTCH2 (notch receptor 2)
- UMOD (uromodulin)
- DLL4 (delta like canonical Notch ligand 4)
- FBN1 (fibrillin 1)
- NCAN (neurocan)
- NRG1 (neuregulin 1)
- HMCN1 (hemicentin 1)
- COMP (cartilage oligomeric matrix protein)
- LTBP4 (latent transforming growth factor beta binding protein 4)
- TENM1 (teneurin transmembrane protein 1)
- CD248 (CD248 molecule)
- SCUBE2 (signal peptide, CUB domain and EGF like domain containing 2)
- LTBP3 (latent transforming growth factor beta binding protein 3)
- CELSR1 (cadherin EGF LAG seven-pass G-type receptor 1)
- LRP6 (LDL receptor related protein 6)
- CNTNAP1 (contactin associated protein 1)
- MATN2 (matrilin 2)
- WIF1 (Wnt inhibitory factor 1)
- MEP1B (meprin A subunit beta)
- CRB2 (crumbs cell polarity complex component 2)
- FBLN7 (fibulin 7)
